Adams-Oliver syndrome 3
Xenopus tropicalis, Alliance of Genome Resources disease annotations

An Adams-Oliver syndrome that has material basis in heterozygous mutation in the RBPJ gene on chromosome 4p15.2.

Identifier: DOID:0061179
Synonyms: AOS3; RBPJ-related condition
Parent terms: is a autosomal dominant disease; is a Adams-Oliver syndrome
Evidence codes: IEA electronic annotation

Associated genes (1):
- rbpj (recombination signal binding protein for immunoglobulin kappa J region): implicated via orthology, IEA based on RBPJ (Hsa)
